# GO0004396 hexokinase activity

Organism: Mus musculus
Source: miEAA, miRWalk GO mature

microRNAs (1):
- mmu-miR-181b-5p
